GO0051525 nfat protein binding
Rattus norvegicus, miEAA, miRWalk GO mature

microRNAs (2):
- rno-miR-24-3p
- rno-miR-1-3p
